Organism: Bos taurus
Source: Gene Ontology annotations
Aspect: molecular function
Evidence codes: IBA biological aspect of ancestor; IEA electronic annotation; ISS sequence or structural similarity

Genes annotated directly (8):
- ATP6V0D1 (ATPase H+ transporting V0 subunit d1): contributes to, IEA; IBA | enables, IEA
- ATP6V1C1 (ATPase H+ transporting V1 subunit C1): enables, IEA; IBA
- ATP6V1D (ATPase H+ transporting V1 subunit D): enables, IEA | contributes to, IBA
- ATP6V1E2 (ATPase H+ transporting V1 subunit E2): enables, IEA; IBA
- ATP6V0A1 (ATPase H+ transporting V0 subunit a1): enables, IEA | contributes to, IBA
- ATP6V0E2 (ATPase H+ transporting V0 subunit e2): enables, IEA | contributes to, IBA
- ATP6V1E1 (ATPase H+ transporting V1 subunit E1): enables, IEA; IBA
- ATP6V1A (ATPase H+ transporting V1 subunit A): contributes to, IBA | enables, IEA; ISS

Genes annotated directly: contributes to, IBA | enables, IEA (5):
- ATP6V0A2 (ATPase H+ transporting V0 subunit a2)
- ATP6V0A4 (ATPase H+ transporting V0 subunit a4)
- ATP6V0D2 (ATPase H+ transporting V0 subunit d2)
- ATP6V0E1 (ATPase H+ transporting V0 subunit e1)
- LOC101905465 (V-type proton ATPase subunit e 1-like)

Genes annotated directly: enables, IEA (12):
ATP6V0B, ATP6V0C, ATP6V1B1, ATP6V1B2, ATP6V1C2, ATP6V1F, ATP6V1G1, ATP6V1G2, ATP6V1G3, ATP6V1H, G3MZB6, TCIRG1

GO term: proton-transporting ATPase activity, rotational mechanism
Enables the transfer of protons from one side of a membrane to the other by a rotational mechanism according to the reaction: ATP + H2O + 4 H+(in) => ADP + phosphate + 5 H+(out).
Identifier: GO:0046961
Synonyms: hydrogen ion transporting ATPase activity, rotational mechanism
Parent terms: is a proton transmembrane transporter activity; is a ATPase-coupled monoatomic cation transmembrane transporter activity; is a ATPase activity, coupled to transmembrane movement of ions, rotational mechanism
